Organism: Rattus norvegicus
Source: Rat Genome Database disease ontology annotations
Evidence codes: ISO sequence orthology

Genes annotated directly (1):
- Aldh18a1 (aldehyde dehydrogenase 18 family, member A1): ISO from ClinVar PMID:11092761; ISO PMID:24913064; ISO PMID:26320891

Further genes annotated to more specific terms (1):
Pycr1

Disease: autosomal recessive cutis laxa type III
A cutis laxa characterized by a progeria-like appearance, ophthalmologic abnormalities, large and late-closing fontanel, joint hyperlaxity, athetoid movements, hyperreflexia, growth retardation, intellectual deficit, developmental delay, corneal clouding, and cataract.
Identifier: DOID:0070143
Synonyms: corneal clouding, cutis laxa, mental retardation; cutis laxa, corneal clouding, and mental retardation; cutis laxa-corneal clouding-intellectual disability syndrome; De Barsy Moens Diercks syndrome; De Barsy syndrome; progeroid syndrome of De Barsy
Parent terms: is a intellectual disability; is a syndrome; is a Autosomal Recessive Cutis Laxa; is a Corneal Opacity
Child terms with annotated genes: autosomal recessive cutis laxa type IIIA (1); autosomal recessive cutis laxa type IIIB (1)
